Organism: Danio rerio
Source: Gene Ontology annotations
Aspect: cellular component
Evidence codes: IBA biological aspect of ancestor; IEA electronic annotation; ISS sequence or structural similarity

Genes annotated directly (5):
- eppk1 (epiplakin 1): colocalizes with, IBA
- krt18a.1: is active in, IBA | located in, ISS
- krt8: is active in, IBA | located in, IEA; ISS
- sack1ha (scaffolding CK1 anchoring protein Ha): colocalizes with, IBA
- sack1hb (scaffolding CK1 anchoring protein Hb): colocalizes with, ISS; IBA

Genes annotated directly: is active in, IBA | located in, IEA (4):
si:dkey-222n6.2 krt5 krt4 si:dkey-222f2.1

Genes annotated directly: is active in, IBA (7):
krt1-19d, krt1-19e, krt15, krt18a.2, krt96, tchp, zgc:136930

GO term: keratin filament
A filament composed of acidic and basic keratins (types I and II), typically expressed in epithelial cells. The keratins are the most diverse classes of IF proteins, with a large number of keratin isoforms being expressed. Each type of epithelium always expresses a characteristic combination of type I and type II keratins.
Identifier: GO:0045095
Parent terms: is a intermediate filament
